Organism: Homo sapiens
Source: ENCORI (starBase), predicted sites supported by Argonaute CLIP-seq

Targets (472):
ABCA1, ABCG2, AC012213.5, AC116366.1, AC244197.3, ACAP2, ACBD3, ACER3, ACSL6, ADAM12, ADAM17, ADAMTS5, AFF4, AFP, AGPS, AHR, AKT3, AL445524.2, AMER2, ANKS1B, AP3M2, APPBP2, ARFGEF2, ARHGAP42, ARHGAP5,
ARHGEF12, ARL5A, ARL8B, ARMCX3, ARPC5, ARPP19, ASXL1, ATF1, ATF2, ATN1, ATP1B3, ATP2C1, ATP6V1B2, ATXN1L, B4GALT6, BAG4, BASP1, BAZ2B, BBIP1, BBX, BCAP29, BCAT1, BCL2, BCOR, BID,
BLZF1, BRI3BP, BROX, BRWD1, BTF3L4, CA13, CADM1, CALD1, CAMK2N1, CAND1, CBLN4, CBX8, CCSAP, CCSER2, CD47, CDC50A, CDH11, CDV3, CEBPG, CELF4, CEP20, CEP350, CEP97, CFL2, CHP1,
CHUK, CITED2, CKAP2, CLASP2, CLDN1, CLDN12, CNNM4, CNOT1, CNOT8, CNR1, CNTN1, CNTNAP2, COL4A1, COPS4, COQ10B, CPD, CPED1, CPNE8, CPSF6, CREB5, CREBBP, CREBRF, CREBZF, CRIM1, CRYBG3,
CRYZL1, CSF1, CTDSPL, CUX1, CXADR, DBN1, DDAH1, DDX46, DDX6, DENND4A, DLD, DNM1, DOCK7, DOT1L, DPP8, DST, DUS4L-BCAP29, E2F3, EDEM1, EGLN1, EIF3E, EIF4E3, EIF4EBP2, ELAVL2, ENAH,
EOGT, EPRS1, EPS15, EREG, ERV3-1, ETV1, EXOC2, EXOSC8, FAM168B, FAM241A, FAM47E-STBD1, FAS, FERMT2, FGD4, FGF2, FN1, FOXD2, FOXN3, FOXP1, FRMD6, FUBP1, GABRA4, GAN, GAP43, GCC2,
GCNT2, GFOD1, GFPT1, GIMAP2, GLRB, GNA13, GNPDA1, GOLPH3, GPR180, GPX8, GSK3B, GXYLT1, HACE1, HEATR1, HEBP1, HES1, HMGA1, HMGN3, HMGN4, HNRNPA0, HSPA13, HSPA4, IDS, IFIT5, IL7R,
IRF2BP2, ITGAV, ITM2B, JADE1, JAG1, JCAD, KAT6A, KATNBL1, KBTBD6, KBTBD8, KCTD12, KIF3A, KLF15, KLF7, KLHL24, KPNA1, L1CAM, LCOR, LDOC1, LEMD3, LEPROTL1, LIN7C, LNPK, LPGAT1, LPP,
LRRC58, LSM11, LYSMD3, MANEA, MAP1B, MAP3K20, MARK1, MBD2, MEAF6, MEF2A, METTL9, MFSD6, MGA, MIB1, MICU1, MIER1, MIMS1, MIS18BP1, MKLN1, MMP16, MOSPD2, MRPL42, MSANTD4, MSI2, MSL1,
MTURN, MYADM, MYBL1, MYH10, MYO5A, NAA15, NAA25, NAA30, NAA50, NARS1, NBEA, NCAM2, NCOA3, NDFIP2, NDRG2, NDRG4, NECAB1, NEGR1, NFAT5, NFIA, NFIB, NKX2-2, NOVA2, NPAT, NR4A3,
NRCAM, NREP, NRP1, NRXN3, NUFIP2, NXT2, OSTC, OTUD4, OTUD6B, PABPC1, PAFAH1B2, PAX5, PCDH11X, PCDH11Y, PCGF5, PDGFA, PERP, PEX5L, PHACTR2, PHLDA2, PHLDB2, PI15, PIKFYVE, PKIA, PLCXD3,
PLIN3, PNN, POGLUT3, POU2F1, PPA1, PPARA, PPM1A, PPP2R5C, PPP3CA, PREX2, PRKD3, PRNP, PRPF39, PRPSAP1, PRRC2C, PSMD5, PTAR1, PTBP3, PTPN20, PTPN4, PTPN9, PTPRA, PTPRE, PTPRK, PTPRT,
PURB, QKI, RAB10, RAB14, RAB22A, RAB23, RAB3B, RAD18, RAD50, RAP1A, RAPGEF6, RASAL2, RBM26, RBM47, RBPMS, RELCH, RELN, RESF1, REV3L, RFTN2, RGS5, RIPK4, RIPOR2, RNF38, RNGTT,
ROCK1, RPRD1A, RPS6KA3, RRAGC, RSBN1L, RSRC2, RTN4, RTN4R, RUNX1, SACK1D, SALL1, SAMD8, SAMTOR, SASH1, SCCPDH, SCRN1, SELENOF, SELENOP, SEMA3C, SEMA3F, SEPTIN10, SETD4, SF3B1, SFRP1, SHANK3,
SHOC2, SIPA1L1, SKAP2, SLAMF1, SLC20A2, SLC25A32, SLC2A12, SLC30A1, SLC30A4, SLC30A7, SLC35B4, SLC39A10, SLC44A1, SLC7A11, SLFN5, SMAD5, SMAD9, SMARCAD1, SNAP25, SNRNP27, SNX9, SOCS4, SOX1, SP3, SPARCL1,
SPCS3, SPRY1, SRP9, SRSF1, SSB, STAG2, STBD1, STC1, STMN1, STOX2, STX11, SYT11, SYT4, SZRD1, TAC1, TANK, TAOK1, TBC1D23, TBC1D32, TBL1XR1, TCF12, TET2, TEX2, TFPI2, TIA1,
TMEM123, TMEM14C, TMEM245, TMEM33, TMF1, TNFRSF11B, TNS3, TOB1, TOMM20, TPD52, TRAPPC11, TRIM36, TRPS1, TUBGCP4, TULP4, TWSG1, TXNL1, U2SURP, UACA, UBE2V2, UBE2W, UBE4A, UBXN4, UFM1, UGDH,
UHMK1, ULK2, USP12, USP21, USP53, VANGL1, VGLL3, VSIG10, WAPL, WDR1, WDR17, WWC2, XIRP2, XPO1, XPO4, YIPF4, YOD1, YWHAG, ZBTB20, ZBTB38, ZBTB44, ZC2HC1A, ZCCHC24, ZDHHC21, ZDHHC5,
ZFC3H1, ZMIZ1, ZMYND8, ZNF100, ZNF107, ZNF207, ZNF267, ZNF280B, ZNF37A, ZNF440, ZNF503, ZNF529, ZNF644, ZNF664, ZNF675, ZNF680, ZNF724, ZNF770, ZNG1F, ZNRF2, ZRANB1, ZSWIM6

microRNA: hsa-miR-3145-3p
